Organism: Homo sapiens
Source: miEAA, miRWalk GO mature

microRNAs (5):
hsa-miR-106b-5p hsa-miR-17-5p hsa-miR-21-5p hsa-miR-26b-5p hsa-miR-93-5p

microRNA set: GO0035502 metanephric ureteric bud development
